ReNU syndrome
Homo sapiens, Rat Genome Database disease ontology annotations

An autosomal dominant intellectual developmental disorder characterized by hypotonia, global developmental delay, severely impaired intellectual development with poor or absent speech, delayed walking or inability to walk, feeding difficulties with poor overall growth, seizures (in most), dysmorphic facial features, and brain anomalies, including ventriculomegaly, thin corpus callosum, and progressive white matter loss that has material basis in heterozygous mutation in the RNU4-2 gene on chromosome 12q24.

Identifier: DOID:0061190
Synonyms: NEDHAFA; NEURODEVELOPMENTAL DISORDER WITH HYPOTONIA, BRAIN ANOMALIES, DISTINCTIVE FACIES, AND ABSENT LANGUAGE; neurodevelopmental disorder with hypotonia, brain anomalies, distinctive facies, and absent language (NEDHAFA); RENU; RNU4-2-ASSOCIATED NEURODEVELOPMENTAL DISORDER
Parent terms: is a autosomal dominant intellectual developmental disorder; is a Facies; is a Language Development Disorders; is a Muscle Hypotonia
Evidence codes: IAGP association of genotype and phenotype

Genes annotated directly (1):
- RNU4-2 (RNA, U4 small nuclear 2): IAGP from OMIM; IAGP from ClinVar PMID:25741868; IAGP from ClinVar PMID:31690835; 1 more
